Gene group: NT-C2 domain containing
Species: Homo sapiens
Database: HGNC gene groups
Description: The NT-C2 domain is found in several microfilament/actin and endocytosis related proteins.    References: PMID:27272733.
Identifier: HGNC group 1537
Parent terms: subgroup of C2 domain containing

Members (4):
- EEIG1 (estrogen-induced osteoclastogenesis regulator 1)
- EEIG2 (EEIG family member 2)
- EHBP1L1 (EH domain binding protein 1 like 1)
- EHBP1 (EH domain binding protein 1)
